# NONHSAG037840

Organism: Homo sapiens
Source: miEAA, NPInter mature

microRNAs (7):
hsa-miR-19b-1-5p, hsa-miR-4735-5p, hsa-miR-29b-2-5p, hsa-miR-301a-3p, hsa-miR-34c-5p, hsa-miR-34a-3p, hsa-miR-301b-3p
